microRNA set: thyroid gland development (GO:0030878)
Species: Mus musculus
Database: miEAA, GO Annotations indirect mature

microRNAs (79):
mmu-miR-410-3p, mmu-miR-105, mmu-miR-2183, mmu-miR-20a-5p, mmu-miR-136-5p, mmu-miR-706, mmu-miR-31-5p, mmu-let-7b-5p, mmu-miR-467f, mmu-miR-340-5p, mmu-miR-27a-3p, mmu-miR-129-5p, mmu-miR-1958, mmu-miR-1894-5p, mmu-miR-23b-3p, mmu-miR-344e-3p, mmu-miR-466n-3p, mmu-miR-30c-5p, mmu-miR-3473c, mmu-miR-30d-5p, mmu-miR-677-5p, mmu-miR-124-3p, mmu-miR-692, mmu-miR-30e-5p, mmu-miR-17-5p,
mmu-miR-1933-3p, mmu-miR-24-3p, mmu-miR-210-3p, mmu-miR-412-3p, mmu-miR-149-5p, mmu-miR-185-5p, mmu-miR-1912-3p, mmu-miR-467g, mmu-miR-466d-3p, mmu-miR-297b-3p, mmu-miR-296-3p, mmu-miR-760-5p, mmu-miR-150-5p, mmu-miR-3473a, mmu-miR-324-3p, mmu-miR-23b-5p, mmu-miR-344d-3p, mmu-miR-1983, mmu-miR-463-3p, mmu-miR-431-5p, mmu-miR-140-5p, mmu-miR-182-5p, mmu-miR-181a-5p, mmu-miR-882, mmu-miR-124-5p,
mmu-miR-15a-5p, mmu-miR-3109-3p, mmu-miR-5110, mmu-miR-669e-5p, mmu-miR-378a-3p, mmu-miR-345-3p, mmu-miR-155-5p, mmu-miR-7b-5p, mmu-miR-384-5p, mmu-miR-425-5p, mmu-miR-126a-5p, mmu-miR-5116, mmu-miR-466e-3p, mmu-miR-125b-1-3p, mmu-miR-27b-3p, mmu-miR-30b-5p, mmu-miR-758-3p, mmu-miR-669o-3p, mmu-miR-1943-5p, mmu-miR-30a-5p, mmu-miR-669a-3-3p, mmu-miR-1a-3p, mmu-miR-3074-2-3p, mmu-miR-133a-3p, mmu-miR-703,
mmu-miR-669a-3p, mmu-miR-466a-3p, mmu-miR-669m-3p, mmu-miR-224-5p
